Organism: Drosophila melanogaster
Source: Gene Ontology annotations
Aspect: biological process
Evidence codes: IBA biological aspect of ancestor

Genes annotated directly (2):
- Dronc (Death regulator Nedd2-like caspase): involved in, IBA
- RpS3 (Ribosomal protein S3): involved in, IBA

Further genes annotated to more specific terms (3):
Recs1, Erasp, Clbn

GO term: positive regulation of apoptotic signaling pathway
Any process that activates or increases the frequency, rate or extent of apoptotic signaling pathway.
Identifier: GO:2001235
Synonyms: positive regulation of apoptotic signalling pathway
Parent terms: is a positive regulation of signal transduction; is a positive regulation of apoptotic process; is a regulation of apoptotic signaling pathway
Regulates: positively regulates apoptotic signaling pathway
Child terms with annotated genes: positive regulation of intrinsic apoptotic signaling pathway (3)
